microRNA set: NCBP2
Species: Homo sapiens
Database: miEAA, miRTarBase mature

microRNAs (28):
hsa-miR-4781-3p, hsa-miR-31-3p, hsa-miR-6866-5p, hsa-miR-877-5p, hsa-miR-27a-3p, hsa-miR-532-5p, hsa-miR-193a-5p, hsa-miR-513a-5p, hsa-miR-6832-5p, hsa-miR-4423-5p, hsa-miR-744-3p, hsa-miR-34a-5p, hsa-miR-24-3p, hsa-miR-570-3p, hsa-miR-7-2-3p, hsa-miR-655-5p, hsa-miR-10a-3p, hsa-miR-1251-3p, hsa-miR-19b-3p, hsa-miR-483-5p, hsa-miR-431-5p, hsa-miR-6501-5p, hsa-miR-3674, hsa-miR-1303, hsa-miR-27b-3p,
hsa-miR-7-1-3p, hsa-miR-192-5p, hsa-miR-4732-5p
